Gene set: GOCC_GERM_CELL_NUCLEUS
Species: Mus musculus
Database: MSigDB 2026.2.Mm, GO cellular component
Description: germ cell nucleus
Exact source: GO:0043073

Members (32):
Tnp1 Terf2 Aurka Sycp1 Blm Tnp2 Smad1 Lhx8 Mlh3 Oosp2 Stpg4 Rec8 H1f9 Coil Hspa2 Marcks Rpa1 Sycp3 H2ax Trip13 Tcfl5 Kif6 Ncapd3 Gtf2b Actl7a
Stag3 Ran Wapl H1f8 Mlh1 Topbp1 Actrt3
